GO term: alpha9-beta1 integrin-vascular cell adhesion molecule-1 complex
Species: Mus musculus
Database: Gene Ontology annotations
Description: A protein complex that consists of an alpha9-beta1 integrin complex bound to vascular cell adhesion molecule-1.
Identifier: GO:0071065
Parent terms: is a plasma membrane protein complex
Aspect: cellular component
Evidence codes: IBA biological aspect of ancestor; ISO sequence orthology

Genes annotated directly (1):
- Vcam1 (vascular cell adhesion molecule 1): part of, IBA; ISO
